GO term: GATOR1 complex
Species: Schizosaccharomyces pombe
Database: Gene Ontology annotations
Description: A GTPase-activating protein (GAP) complex that regulates TORC1 signaling by interacting with the Rag GTPase. In human, the GATOR1 complex consists of DEPDC5, NPRL2, and NPRL3. In S. cerevisiae, this complex is referred to as SEACIT and contains the Iml1p, Npr2p, and Npr3p proteins.
Identifier: GO:1990130
Synonyms: IML1 complex; SEACIT complex
Parent terms: is a protein-containing complex; part of Seh1-associated complex
Aspect: cellular component
Evidence codes: IBA biological aspect of ancestor; IMP mutant phenotype; IPI physical interaction

Genes annotated directly (4):
- iml1 (GATOR1-SEACIT GTPase activating complex subunit Iml1): part of, IPI with npr2 PMID:29199950; IPI PMID:33534698; IBA
- npr3 (Npr2/3 complex subunit Npr3): part of, IMP PMID:27227887; IPI with npr2 PMID:29199950; IPI PMID:33534698; IBA
- sea3 (SEA complex subunit Sea3): part of, IMP PMID:33534698
- npr2 (Npr2/3 complex subunit Npr2): part of, IMP PMID:27227887; IPI with npr3 PMID:29199950; IPI PMID:33534698; IBA
